Transcription factor: ARHGAP35 (Rho GTPase activating protein 35)
Species: Homo sapiens
Database: ChEA3 tissue library, brain
Content: genes co-expressed with the factor in samples of this tissue

Co-expressed genes (300):
SPTAN1, DYNC1H1, KIF5C, KIF1B, MPRIP, ATP9A, SPTBN1, KIF1A, ATP2A2, PIP4K2B, SEPTIN3, MYO5A, GNB1, SPTBN2, HECTD4, FAM168A, TMOD2, UNC13A, SYT13, DCLK1, ARHGEF12, LONRF2, MEGF8, CDC42BPB, PCDH1,
SCRN1, RAB6B, AP2B1, DNAJC5, TRIO, SYT11, ATRN, CLIP2, ASTN1, PTPN11, ABR, PAFAH1B1, CNTN1, YWHAG, CLSTN1, AGAP1, LRP1, NMNAT2, HIVEP2, TAOK2, RIMS4, NSG2, DOCK3, WDFY3, SHC3,
ABCA3, KIF3C, CHL1, DNAJC6, SBF1, ADCY1, SHISAL1, ZC3H7B, NDFIP1, NCS1, MAP1A, NCAM1, APBA1, ADGRB2, PTPRS, RAB3C, ANK2, MAPT, HK1, VPS13D, PI4KA, PRRC2A, RIMS3, CLASP2, KLC1,
CTIF, DCTN1, BSN, RAB11FIP4, ARFGEF3, ARNT2, HPCAL4, ARHGEF9, SERINC1, SREBF2, RTN4, TTBK1, HTT, SV2A, CALM3, ADGRL1, ATXN7L3, GDI1, PREPL, PRKAR1A, CPE, KCNA2, CMTM4, APP, TNR,
ADD1, SGSM2, SORL1, CEP170B, KCNMA1, INPP4A, DLG4, TRIM2, FAM131B, CELSR2, AJAP1, FRY, LSAMP, HSPA12A, EPS15, FRMPD4, ELFN2, ARHGAP21, MADD, BRSK1, SV2B, PDZD4, ARHGEF2, CDC50A, NTRK2,
UBQLN1, CLSTN3, AKAP11, PLPPR4, PPP3R1, ATCAY, ABHD2, CLCN4, EPB41L1, PDE4DIP, ENC1, DOCK9, CTNND2, CTNNA2, TSPOAP1, USP5, BLTP2, DYNC1LI2, PSAP, PRKCE, KIAA0513, NYAP1, GPR179, ARHGAP20, SARAF,
UBR4, CALM1, G3BP2, RAB6A, KMT2D, BRINP2, WNK1, PSD3, ADAM22, ATP1A3, MAPK1, NRXN1, OPCML, PPFIA3, SCN3B, SORT1, TLN2, MAP4, GABARAPL1, SEPTIN5, DLG2, SGIP1, MAPK8IP3, HERC1, NFE2L1,
GIT1, LMTK3, GPRIN1, RAPGEF4, IDS, RUSC2, GNAO1, CHD3, SLC1A1, GRK2, ANXA6, C14orf132, DIRAS1, KCNH1, SNPH, NR3C2, APC2, PEX5L, PPP1R9B, PPP2R2C, NAPB, AK5, CLTC, GLS, ATP8A2,
GABBR1, RGS7BP, EVI5L, ATP6V0A1, ANK3, DLGAP1, DOK6, DNM3, SCN2A, RAP1GAP2, EPB41L3, HLF, PIK3R1, KCNQ5, ARF3, SMARCA2, KBTBD11, DKK3, STUM, PNMA8A, ASIC2, MYRIP, ARHGEF11, NUMA1, GRIN2A,
GLUD1, B3GAT1, WDR47, RNF11, FBXO41, IQSEC1, HS6ST3, NPTXR, PPP1R16B, PRRC2B, GAS7, BTBD1, MTURN, CACNB1, CACNA2D1, ABAT, SCN8A, MINK1, NALCN, KIAA1549L, SIN3B, SNAP91, CAMSAP2, RAPGEF1, SYNGAP1,
LMTK2, MOAP1, SYN2, TNPO2, PTPRT, PCDHGC5, DDX17, HDAC5, PHF24, SLC23A2, PCDH10, LHFPL4, L1CAM, MGAT3, KIF5A, PODXL2, NDRG4, MFN2, GRIN3A, NRXN2, PRUNE2, PITPNM3, RAPGEF5, NAP1L3, THRA,
ATP2B2, TSSK5P, YWHAH, CADM2, FAM168B, CELSR3, PPP3CB, CLSTN2, ITPR1, JPH3, STXBP5, KIF21B, NEGR1, MRAS, FAM169A, MAP2, GRM5, JPH4, CAMK2A, EXOC7, NOMO1, LRRC4B, FEM1B, SYT7, SCAF1
